Organism: Homo sapiens
Source: GenCC gene-disease validity submissions

Genes (2):
- MICOS13 (mitochondrial contact site and cristae organizing system subunit 13): supportive (autosomal recessive, Orphanet) PMID:27485409
- OPA3 (outer mitochondrial membrane lipid metabolism regulator OPA3): strong (autosomal recessive, Labcorp Genetics (formerly Invitae)) PMID:11668429 PMID:25201222; definitive (autosomal recessive, Myriad Women's Health); supportive (autosomal recessive, Orphanet) PMID:20301646; definitive (autosomal recessive, G2P) PMID:11668429; 2 more

Disease: 3-methylglutaconic aciduria type 3
Identifier: MONDO:0009787
